Set: paralytic ileus
Species: Homo sapiens
Database: Harmonizome dataset DISEASES Text-mining Gene-Disease Association Evidence Scores
Set type: disease
Association: gene-disease associations from automated text-mining of biomedical literature
Measurement: association by text-mining

Genes (36):
- DNAJC15 (DnaJ heat shock protein family (Hsp40) member C15)
- AVP (arginine vasopressin)
- CFAP74 (cilia and flagella associated protein 74)
- ACAP3 (ArfGAP with coiled-coil, ankyrin repeat and PH domains 3)
- RAMP1 (receptor activity modifying protein 1)
- CCK (cholecystokinin)
- SNRPD1 (small nuclear ribonucleoprotein D1 polypeptide)
- CALCRL (calcitonin receptor like receptor)
- IGHV1-2 (immunoglobulin heavy variable 1-2)
- CNR1 (cannabinoid receptor 1)
- TP73 (tumor protein p73)
- ALB (albumin)
- NOS1 (nitric oxide synthase 1)
- BCHE (butyrylcholinesterase)
- NDUFS7 (NADH:ubiquinone oxidoreductase core subunit S7)
- CELA1 (chymotrypsin like elastase 1)
- OR10T2 (olfactory receptor family 10 subfamily T member 2)
- CELA3B (chymotrypsin like elastase 3B)
- IARS1 (isoleucyl-tRNA synthetase 1)
- MLN (motilin)
- TACR1 (tachykinin receptor 1)
- IL6 (interleukin 6)
- IL6R (interleukin 6 receptor)
- TYMP (thymidine phosphorylase)
- TRPV1 (transient receptor potential cation channel subfamily V member 1)
- EDA (ectodysplasin A)
- CRP (C-reactive protein)
- INS (insulin)
- PRRC2A (proline rich coiled-coil 2A)
- AAAS (aladin WD repeat nucleoporin)
- CD22 (CD22 molecule)
- NOS2 (nitric oxide synthase 2)
- CBS (cystathionine beta-synthase)
- AQP4 (aquaporin 4)
- ASRGL1 (asparaginase and isoaspartyl peptidase 1)
- SST (somatostatin)
